Organism: Homo sapiens
Source: DSigDB
Evidence: PubChem bioassay activity

Targets (26):
- RGS12 (regulator of G protein signaling 12)
- SAE1 (SUMO1 activating enzyme subunit 1)
- ABCB1 (ATP binding cassette subfamily B member 1)
- DRD2 (dopamine receptor D2)
- HTR1B (5-hydroxytryptamine receptor 1B)
- PSIP1 (PC4 and SRSF1 interacting protein 1)
- BCL2L1 (BCL2 like 1)
- PRMT1 (protein arginine methyltransferase 1)
- UBA2 (ubiquitin like modifier activating enzyme 2)
- TDP1 (tyrosyl-DNA phosphodiesterase 1): Potency 3.6626 uM
- TAAR1 (trace amine associated receptor 1): IC50 4.577 uM; EC50 7.627 uM
- UBE2I (ubiquitin conjugating enzyme E2 I)
- HTR1D (5-hydroxytryptamine receptor 1D)
- MPI (mannose phosphate isomerase)
- MRGPRX1 (MAS related GPR family member X1)
- APLNR (apelin receptor)
- CYP1A2 (cytochrome P450 family 1 subfamily A member 2)
- MCL1 (MCL1 apoptosis regulator, BCL2 family member)
- HTR5A (5-hydroxytryptamine receptor 5A)
- HTR1E (5-hydroxytryptamine receptor 1E)
- PPP1CA (protein phosphatase 1 catalytic subunit alpha)
- CYP2D6 (cytochrome P450 family 2 subfamily D member 6 (gene/pseudogene)): Potency 0.0251 uM
- GNAI1 (G protein subunit alpha i1)
- KLK7 (kallikrein related peptidase 7): EC50 7.723 uM
- DRD3 (dopamine receptor D3)
- DRD1 (dopamine receptor D1)

Compound: lysergol
